# Diphenoxylate Action Pathway

Organism: Rattus norvegicus
Source: SMPDB, Enrichment Map gene sets
Note: members projected from human orthologs

Genes (27):
- Adra1a (adrenoceptor alpha 1A)
- Atp1a1 (ATPase Na+/K+ transporting subunit alpha 1)
- Atp1a2 (ATPase Na+/K+ transporting subunit alpha 2)
- Atp1a3 (ATPase Na+/K+ transporting subunit alpha 3)
- Atp1a4 (ATPase Na+/K+ transporting subunit alpha 4)
- Atp1b1 (ATPase Na+/K+ transporting subunit beta 1)
- Atp1b2 (ATPase Na+/K+ transporting subunit beta 2)
- Atp1b3 (ATPase Na+/K+ transporting subunit beta 3)
- Cacna1a (calcium voltage-gated channel subunit alpha1 A)
- Cacna2d2 (calcium voltage-gated channel auxiliary subunit alpha2delta 2)
- Cacnb1 (calcium voltage-gated channel auxiliary subunit beta 1)
- Chrna4 (cholinergic receptor nicotinic alpha 4 subunit)
- Chrnb2 (cholinergic receptor nicotinic beta 2 subunit)
- Drd1 (dopamine receptor D1)
- Fxyd2 (FXYD domain-containing ion transport regulator 2)
- Grin1 (glutamate ionotropic receptor NMDA type subunit 1)
- Grin2a (glutamate ionotropic receptor NMDA type subunit 2A)
- Htr1a (5-hydroxytryptamine receptor 1A)
- Kcnd2 (potassium voltage-gated channel subfamily D member 2)
- Oprm1 (opioid receptor, mu 1)
- Pcsk2 (proprotein convertase subtilisin/kexin type 2)
- Pomc (proopiomelanocortin)
- Scn10a (sodium voltage-gated channel alpha subunit 10)
- Scn1b (sodium voltage-gated channel beta subunit 1)
- Slc6a2 (solute carrier family 6 member 2)
- Slc6a3 (solute carrier family 6 member 3)
- Slc6a4 (solute carrier family 6 member 4)

Identifier: SMP0000675
